Compound: mianserin
Species: Homo sapiens
Database: DSigDB
Evidence: PubChem bioassay activity

Targets (7):
- HTR6 (5-hydroxytryptamine receptor 6)
- HTR2B (5-hydroxytryptamine receptor 2B)
- DRD1 (dopamine receptor D1): Potency 2.8184 uM
- HSPA5 (heat shock protein family A (Hsp70) member 5): Potency 35.4813 uM
- HTR2C (5-hydroxytryptamine receptor 2C)
- HTR7 (5-hydroxytryptamine receptor 7)
- HTR2A (5-hydroxytryptamine receptor 2A)
